Organism: Homo sapiens
Source: Harmonizome dataset COMPARTMENTS Curated Protein Localization Evidence Scores
Set type: cellular component
Association: protein-cellular component associations by integrating evidence from manual literature curation
Measurement: association by literature curation

Genes (49):
- ANO6 (anoctamin 6)
- ANO2 (anoctamin 2)
- GABRA6 (gamma-aminobutyric acid type A receptor subunit alpha6)
- GABRA4 (gamma-aminobutyric acid type A receptor subunit alpha4)
- GABRA5 (gamma-aminobutyric acid type A receptor subunit alpha5)
- GLRA4 (glycine receptor alpha 4 (pseudogene))
- GLRA2 (glycine receptor alpha 2)
- GLRA3 (glycine receptor alpha 3)
- CLCN1 (chloride voltage-gated channel 1)
- CLCN2 (chloride voltage-gated channel 2)
- FXYD1 (FXYD domain containing ion transport regulator 1)
- GABRA1 (gamma-aminobutyric acid type A receptor subunit alpha1)
- GABRA3 (gamma-aminobutyric acid type A receptor subunit alpha3)
- GABRA2 (gamma-aminobutyric acid type A receptor subunit alpha2)
- ANO1 (anoctamin 1)
- BEST4 (bestrophin 4)
- BEST1 (bestrophin 1)
- BEST2 (bestrophin 2)
- BEST3 (bestrophin 3)
- CFTR (CF transmembrane conductance regulator)
- GABRB2 (gamma-aminobutyric acid type A receptor subunit beta2)
- SLC26A6 (solute carrier family 26 member 6)
- CLCC1 (chloride channel CLIC like 1)
- FXYD3 (FXYD domain containing ion transport regulator 3)
- GLRA1 (glycine receptor alpha 1)
- GABRG1 (gamma-aminobutyric acid type A receptor subunit gamma1)
- CLIC3 (CLIC family member 3)
- CLIC2 (CLIC family member 2)
- CLIC5 (CLIC family member 5)
- CLIC4 (CLIC family member 4)
- CLIC6 (CLIC family member 6)
- GABRB3 (gamma-aminobutyric acid type A receptor subunit beta3)
- GABRB1 (gamma-aminobutyric acid type A receptor subunit beta1)
- GABRR3 (gamma-aminobutyric acid type A receptor subunit rho3)
- GABRR2 (gamma-aminobutyric acid type A receptor subunit rho2)
- GABRR1 (gamma-aminobutyric acid type A receptor subunit rho1)
- CLIC1 (CLIC family member 1)
- TTYH1 (tweety family member 1)
- GABRG2 (gamma-aminobutyric acid type A receptor subunit gamma2)
- GABRG3 (gamma-aminobutyric acid type A receptor subunit gamma3)
- CLCNKB (chloride voltage-gated channel Kb)
- CLCNKA (chloride voltage-gated channel Ka)
- GABRD (gamma-aminobutyric acid type A receptor subunit delta)
- GABRE (gamma-aminobutyric acid type A receptor subunit epsilon)
- GABRP (gamma-aminobutyric acid type A receptor subunit pi)
- GABRQ (gamma-aminobutyric acid type A receptor subunit theta)
- TTYH3 (tweety family member 3)
- TTYH2 (tweety family member 2)
- GLRB (glycine receptor beta)

Gene set: chloride channel complex
An ion channel complex through which chloride ions pass. (Gene Ontology, GO_0034707)
